Organism: Homo sapiens
Source: Harmonizome dataset GO Biological Process Annotations 2023
Set type: biological process
Association: gene-biological process associations from curated gene annotations
Measurement: association by literature curation

Genes (20):
ADAM10 AHCTF1 ANO6 BAD FXR1 GSDMD NDC1 NUP107 NUP153 NUP205 NUP93 NUP98 P2RX7 PDZD11 PLEKHA7 RTN4 SF3B4 TMEM170A TPR TSPAN33

Set: pore complex assembly
The aggregation, arrangement and bonding together of a set of components to form a pore complex. A pore complex is a small opening in a membrane that allows the passage of liquids and/or gases. (Gene Ontology, GO_0046931)
Link: http://amigo.geneontology.org/amigo/term/GO_0046931
